# GUCY2F (guanylate cyclase 2F, retinal)

Organism: Homo sapiens
Source: KEA3, STRING library
Content: functional partners from STRING

Associated proteins (992):
A1BG-AS1, AAK1, ABCA4, ABCB7, ABLIM1, ABRACL, ACADVL, ACAN, ACAP1, ACE, ACE2, ACSL4, ACTA1, ACTA2, ACTB, ACTBL2, ACTC1, ACTG1, ACTG2, ACTL10, ACTL6A, ACTL6B, ACTL7A, ACTL7B, ACTL8,
ACTL9, ACTR10, ACTR1A, ACTR1B, ACTR2, ACTR3, ACTR3B, ACTR3C, ACTR8, ACTRT1, ACTRT2, ACTRT3, ADCY1, ADCY10, ADCY2, ADCY3, ADCY4, ADCY5, ADCY6, ADCY7, ADCY8, ADCY9, ADGRG4, ADH5, AGFG2,
AGT, AGTPBP1, AIF1, AIF1L, AIPL1, AK9, AKAP14, AKT1, AKT2, ALB, ALDH2, ALDH7A1, ALG13, AMMECR1, AMOT, ANKMY2, ANKRA2, ANKRD10, ANKRD46, APC, APC2, APEX2, APOOL, ARF1, ARF3,
ARF4, ARF5, ARF6, ARHGAP6, ARHGEF17, ARHGEF6, ARL1, ARL10, ARL11, ARL13B, ARL14, ARL15, ARL16, ARL17A, ARL17B, ARL3, ARL4A, ARL4C, ARL4D, ARL5A, ARL5B, ARL5C, ARL6, ARL8A, ARL8B,
ARL9, ARR3, ARSF, ASB11, ASB12, ASB4, ASIC2, ATG4A, ATG4B, ATG4C, ATG4D, ATP11C, ATP1B4, ATP5PB, AVPR2, AXIN1, AXIN2, BCLAF3, BCORL1, BLTP1, BRCA2, BRINP2, BRS3, BRWD3, BSN,
C1GALT1C1, CA5B, CABP1, CABP2, CABP4, CABP5, CABP7, CALB1, CALB2, CALM1, CALM2, CALM3, CALML3, CALML4, CALML5, CALML6, CALN1, CAMK1, CAMK1D, CAMKK1, CAMKK2, CAP1, CAP2, CARS1, CARS2,
CASK, CAT, CATSPER2, CCDC186, CCDC66, CCNDBP1, CD40LG, CD47, CDC16, CDC42, CDC7, CDH23, CDK13, CDKL5, CENPI, CEP290, CETN1, CETN2, CETN3, CFAP47, CFL1, CFL2, CHEK2, CHIC1, CHP1,
CHP2, CHRDL1, CIB1, CIB2, CIB3, CIB4, CIMAP1D, CLCN4, CLDN2, CLN8, CLRN1, CLXN, CMPK2, CNBD2, CNGA1, CNGA2, CNGA3, CNGA4, CNGB1, CNGB3, CNKSR2, CNNM1, COL2A1, COL4A5, COL4A6,
COP1, CPLANE2, CPVL, CPXCR1, CRB1, CRX, CRYBB1, CT83, CTNNB1, CTPS2, CTSA, CTSB, CTSC, CTSH, CTSK, CTSL, CTSS, CTSV, CTSZ, CUL4B, CXorf38, CXorf58, CYCS, CYGB, CYLC1,
CYSLTR1, DACH2, DBT, DBX1, DCAF12L1, DCX, DDAH1, DDAH2, DDX3X, DECR1, DGKA, DIAPH2, DIPK2B, DIRAS1, DIRAS2, DIRAS3, DMAC2, DMD, DNAJB6, DNAJC27, DOCK11, DRC8, DRP2, DSTN, DUSP23,
DVL2, DZANK1, EDA, EDA2R, EDN1, EEF2, EFCAB11, EFCAB13, EFCAB3, EFCAB6, EFCAB7, EFCAB9, EFHC2, EFNB1, EMD, ENDOG, ENOX2, ENPP1, ENPP3, ENTPD1, ENTPD3, ENTPD8, EPCAM, EPHA3, EPYC,
ERAS, ESPN, EXOG, F2, FANCB, FATE1, FBXO24, FCHSD2, FER1L6, FGD1, FGF13, FIZ1, FMN1, FOXO4, FOXP2, FOXP3, FPR2, FPR3, FRMD7, FRMPD4, FST, FYRD1, GABRA3, GABRB2, GABRQ,
GABRR2, GALNT12, GBA1, GCA, GCDH, GCG, GCH1, GDE1, GDPD1, GDPD2, GDPD3, GDPD4, GDPD5, GEM, GEMIN8, GIPC1, GIPC2, GIPC3, GLB1L2, GLRA2, GNA11, GNA12, GNA13, GNA14, GNA15,
GNAI1, GNAI2, GNAI3, GNAL, GNAO1, GNAQ, GNAS, GNAT1, GNAT2, GNAT3, GNAZ, GNB1, GNB2, GNB3, GNB4, GNB5, GNGT2, GNL3L, GORAB, GPCPD1, GPN2, GPR33, GPRASP3, GPX1, GRAMD2A,
GREM1, GRIA3, GRIA4, GRID2, GRID2IP, GRIK1, GRIK3, GRIK4, GRIN1, GRIN3B, GRK1, GRK2, GRK3, GRK7, GRM6, GRM8, GRPR, GSTA4, GUCA1A, GUCA1B, GUCA1C, GUCA2A, GUCA2B, GUCY1A1, GUCY1A2,
GUCY1B1, GUCY2C, GUCY2D, GUF1, HACE1, HARS2, HBB, HDX, HESX1, HIC1, HIPK4, HMOX1, HMOX2, HPCA, HPCAL1, HPCAL4, HRAS, HS6ST2, HSP90AA1, HSP90AB1, HSP90B1, HSPA13, HTR2C, HUWE1, IFT88,
IGBP1, IGF2, IKBKG, IKZF1, IL1RAPL1, IMPDH1, INS, IP6K1, IP6K2, IP6K3, IPMK, IQCB1, IRAG1, IRGQ, IRS4, ITPA, ITPKB, JADE3, KCNE5, KCNIP1, KCNIP2, KCNIP3, KCNIP4, KCNJ13, KCNMA1,
KCNQ1, KCNU1, KCNV2, KDM6A, KDR, KIAA1210, KIDINS220, KLHL15, KLHL4, KMT5A, KRABD4, KRAS, KREMEN2, KRT71, KXD1, LAMC1, LAMC3, LAMP2, LAS1L, LCA5, LHFPL1, LIG4, LONP1, LONRF2, LONRF3,
LPAR1, LPAR4, LRAT, LRCH4, MAEA, MAF1, MAGEB4, MAGEB6, MAGEC3, MAGI1, MAGIX, MAP2K4, MAP3K15, MAP3K21, MAP7D2, MAP7D3, MAPK1, MAPK11, MAPK12, MAPK13, MAPK14, MAPK15, MAPK3, MAPK4, MAPK6,
MAPK7, MARK3, MAST1, MB, MBNL3, MBTPS2, MCF2, MDN1, MED12, MED14, MET, MID2, MKNK2, MLH1, MLH3, MMP1, MMP10, MMP13, MMP3, MMP8, MOCS1, MOGS, MOSPD2, MPP2, MRAS,
MRRF, MSH2, MSH6, MST1R, MT-CO1, MTMR8, MUC7, MUTYH, MYH11, MYL1, MYL10, MYL11, MYL12A, MYL12B, MYL2, MYL3, MYL4, MYL5, MYL6, MYL6B, MYL7, MYL9, MYLK, MYLK2, MYLK3,
MYO1E, MYO1F, MYO7A, MYO7B, NALF1, NALF2, NCALD, NCAPH, NCS1, NEK2, NF1, NHS, NKPD1, NKRF, NLGN3, NME1, NME1-NME2, NME2, NME3, NME4, NME6, NME7, NMNAT1, NOS1, NOS2,
NOS3, NOX1, NPPA, NPPB, NPPC, NPR1, NPR2, NPR3, NPTXR, NR2E3, NR3C1, NRAS, NRL, NT5C, NTNG1, NTRK2, NTRK3, NUCLEOLIN, NUDT2, NXF5, NXNL2, NXT2, NYAP1, NYAP2, OCM,
OCM2, OCRL, OMP, OPHN1, OPN1LW, OPN4, OTOF, OTOS, OXSM, P2RY10, P2RY2, P2RY4, P4HB, PABIR3, PAK3, PAK4, PAN3, PCDH11X, PCDH15, PCDH19, PCYT1B, PDC, PDCD2, PDE10A, PDE11A,
PDE1A, PDE1B, PDE1C, PDE2A, PDE3A, PDE3B, PDE4A, PDE4B, PDE4C, PDE4D, PDE5A, PDE6A, PDE6B, PDE6C, PDE6D, PDE6G, PDE6H, PDE7A, PDE7B, PDE8A, PDE9A, PDHA1, PDIK1L, PDK3, PDZD11,
PFKFB1, PGC, PHF6, PIGK, PIK3AP1, PIK3CA, PIN4, PITPNM3, PKHD1L1, PKLR, PKM, PLA2G2A, PLA2G4E, PLD1, PLD2, PLP1, PLXNA1, PLXNA2, PLXNA3, PLXNA4, PLXNB1, PLXNB2, PLXNB3, PLXNC1, PLXND1,
PMS1, PMS2, PNPLA6, PNPLA7, POLA1, POLD1, POLR1A, POLR1B, POLR1C, POLR1D, POLR1E, POLR1F, POLR1H, POLR2A, POLR2B, POLR2C, POLR2D, POLR2E, POLR2F, POLR2G, POLR2H, POLR2I, POLR2J, POLR2J3, POLR2K,
POLR2L, POLR3A, POLR3B, POLR3C, POLR3D, POLR3E, POLR3F, POLR3G, POLR3GL, POLR3H, POLR3K, POTEB2, POTEC, POTED, POTEE, POTEF, POTEG, POTEH, POTEI, POTEJ, POTEM, PPA1, PPARG, PPBP, PPEF1,
PPP3CA, PPP3CB, PPP3CC, PPP3R1, PPP3R2, PRKACA, PRKACB, PRKACG, PRKAG1, PRKAG2, PRKAG3, PRKAR1A, PRKAR1B, PRKAR2A, PRKAR2B, PRKCB, PRKG1, PRKG2, PRKN, PRKX, PRPH2, PRR32, PSKH2, PSMD10, PTEN,
PTGIR, PTPN1, PTPN23, PTPN4, PTPN9, PTPRG, PTPRK, PTPRZ1, PUDP, PVALB, RAB11A, RAB11B, RAB12, RAB14, RAB25, RAB2A, RAB2B, RAB39A, RAB39B, RAB42, RAB4A, RAB4B, RAB9B, RABL2A, RABL2B,
RAC1, RAC2, RAC3, RACK1, RALA, RALB, RAP1A, RAP1B, RAP2A, RAP2B, RAP2C, RASD1, RASD2, RASL10A, RASL10B, RASL11A, RASL11B, RASL12, RBM10, RBM41, RBMS1, RBMS2, RCVRN, RD3, RDH12,
RDH8, RELT, REM1, REM2, REN, RERG, RERGL, RETSAT, RFXANK, RGS9, RGS9BP, RHBDD1, RHBDL3, RHEB, RHEBL1, RHO, RHOA, RHOB, RHOBTB1, RHOBTB2, RHOBTB3, RHOC, RHOD, RHOF, RHOG,
RHOH, RHOJ, RHOQ, RHOT1, RHOT2, RHOU, RHOV, RIC1, RIMS1, RIT1, RIT2, RLIM, RND1, RND2, RND3, RNF214, ROCK2, ROM1, RP1L1, RPE65, RPGR, RPGRIP1, RPS6KA6, RPS6KB1, RPS6KB2,
RPTOR, RRAD, RRAS, RRAS2, RS1, RSPO2, RSPO4, RTL9, S100A1, S100B, SAG, SCGN, SCN9A, SCPEP1, SEMA3A, SEMA3B, SEMA3C, SEMA3D, SEMA3E, SEMA3F, SEMA3G, SEMA4A, SEMA4B, SEMA4C, SEMA4D,
SEMA4F, SEMA4G, SEMA5A, SEMA5B, SEMA6A, SEMA6B, SEMA6C, SEMA6D, SEMA7A, SEPTIN6, SERPINE3, SFN, SGK1, SGK2, SGK3, SHROOM2, SIL1, SIPA1L3, SLC16A2, SLC24A1, SLC25A14, SLC25A18, SLC25A43, SLC26A3, SLC2A10,
SLC2A12, SLC2A13, SLC2A6, SLC2A8, SLC52A3, SLC66A2, SLC6A14, SLC9A3, SLC9A7, SLIT1, SMAD4, SMAD7, SMC6, SMTNL1, SNX12, SNX18, SNX3, SNX33, SOCS2, SOD1, SOD2, SORD, SOX8, SPATA21, SPATA7,
SPDYA, SPIN3, SRGAP1, SRPX2, SSTR1, STARD8, STK17A, STK32A, STK32B, STK32C, STK38, STK38L, SUGT1, SYTL5, TAB3, TBX18, TENM1, TENT5D, TESC, TEX14, THOC2, TIPE2, TLR2, TLR4, TMEM164,
TMEM255A, TMEM94, TMIE, TNNC1, TNNC2, TP53, TPRN, TRAP1, TRIM23, TRMT2B, TRPC5, TSKU, TTC5, TTC9B, TULP1, TWIST1, TXK, TXN, UBE2A, UPF3B, UPRT, USH1G, USH2A, USP25, USP32,
USP9X, UTP14A, VASP, VAX2, VMAC, VSIG1, VSIG4, VSNL1, VWA8, WDR31, WDR44, WDTC1, WFS1, WHRN, WWC3, XDH, XIAP, XK, XPNPEP2, YIPF6, YWHAB, YWHAE, YWHAG, YWHAH, YWHAQ,
YWHAZ, ZC4H2, ZDHHC15, ZDHHC9, ZFP90, ZFX, ZNF157, ZNF277, ZNF280C, ZNF41, ZNF711, ZNRF3, ZPR1, ZRSR2, ZXDA, ZXDB, ZXDC
